Organism: Mus musculus
Source: miEAA, GO Annotations indirect mature

microRNAs (29):
- mmu-miR-377-3p
- mmu-miR-3100-3p
- mmu-miR-129-5p
- mmu-miR-1306-5p
- mmu-miR-466k
- mmu-miR-199b-3p
- mmu-miR-301b-3p
- mmu-miR-669j
- mmu-miR-297c-5p
- mmu-miR-181a-5p
- mmu-miR-542-3p
- mmu-miR-199a-3p
- mmu-miR-466j
- mmu-miR-466d-5p
- mmu-miR-466m-5p
- mmu-miR-669i
- mmu-miR-448-3p
- mmu-miR-466i-5p
- mmu-miR-547-3p
- mmu-miR-471-3p
- mmu-miR-297a-5p
- mmu-miR-297b-5p
- mmu-miR-466n-5p
- mmu-miR-488-3p
- mmu-miR-669m-5p
- mmu-miR-7b-5p
- mmu-miR-335-3p
- mmu-miR-466l-5p
- mmu-miR-466h-5p

microRNA set: membrane protein complex (GO:0098796)
